Gene set: PILOCARPINE HYDROCHLORIDE
Species: Homo sapiens
Database: Harmonizome dataset DGIdb Drug Targets 2026
Link: https://dgidb.org/results?searchType=drug&searchTerms=PILOCARPINE HYDROCHLORIDE
Set type: drug
Association: protein-drug associations by data aggregation and curation
Measurement: association by data aggregation

Genes (15):
- CHAT (choline O-acetyltransferase)
- FOS (Fos proto-oncogene, AP-1 transcription factor subunit)
- CYP2A6 (cytochrome P450 family 2 subfamily A member 6)
- NTF3 (neurotrophin 3)
- CHRM1 (cholinergic receptor muscarinic 1)
- ABCC1 (ATP binding cassette subfamily C member 1 (ABCC1 blood group))
- NTRK2 (neurotrophic receptor tyrosine kinase 2)
- PRL (prolactin)
- CHRM2 (cholinergic receptor muscarinic 2)
- NTRK1 (neurotrophic receptor tyrosine kinase 1)
- CHRM3 (cholinergic receptor muscarinic 3)
- BDNF (brain derived neurotrophic factor)
- CHRM5 (cholinergic receptor muscarinic 5)
- KDM4E (lysine demethylase 4E)
- CHRM4 (cholinergic receptor muscarinic 4)
